Organism: Homo sapiens
Source: SMPDB, Enrichment Map gene sets

Genes (37):
- IMPDH1 (inosine monophosphate dehydrogenase 1)
- NUDT2 (nudix hydrolase 2)
- GUK1 (guanylate kinase 1)
- GART (phosphoribosylglycinamide formyltransferase, phosphoribosylglycinamide synthetase, phosphoribosylaminoimidazole synthetase)
- NT5C2 (5'-nucleotidase, cytosolic II)
- HPRT1 (hypoxanthine phosphoribosyltransferase 1)
- PDE4D (phosphodiesterase 4D)
- ENTPD5 (ectonucleoside triphosphate diphosphohydrolase 5)
- PPAT (phosphoribosyl pyrophosphate amidotransferase)
- ADSL (adenylosuccinate lyase)
- GMPR (guanosine monophosphate reductase)
- PNP (purine nucleoside phosphorylase)
- PDE10A (phosphodiesterase 10A)
- ITPA (inosine triphosphatase)
- APRT (adenine phosphoribosyltransferase)
- ADA (adenosine deaminase)
- ENTPD8 (ectonucleoside triphosphate diphosphohydrolase 8)
- AMPD1 (adenosine monophosphate deaminase 1)
- DGUOK (deoxyguanosine kinase)
- ADSS2 (adenylosuccinate synthase 2)
- GUCY1A2 (guanylate cyclase 1 soluble subunit alpha 2)
- GMPS (guanosine monophosphate synthase)
- NUDT5 (nudix hydrolase 5)
- PRPS1L1 (phosphoribosyl pyrophosphate synthetase 1 like 1)
- RRM2 (ribonucleotide reductase regulatory subunit M2)
- RRM1 (ribonucleotide reductase catalytic subunit M1)
- ATAD1 (ATPase family AAA domain containing 1)
- AK1 (adenylate kinase 1)
- PFAS (phosphoribosylformylglycinamidine synthase)
- NME6 (NME/NM23 nucleoside diphosphate kinase 6)
- ADCY2 (adenylate cyclase 2)
- XDH (xanthine dehydrogenase)
- TXN (thioredoxin)
- GDA (guanine deaminase)
- PAICS (phosphoribosylaminoimidazole carboxylase and phosphoribosylaminoimidazolesuccinocarboxamide synthase)
- GUCY1B1 (guanylate cyclase 1 soluble subunit beta 1)
- ATIC (5-aminoimidazole-4-carboxamide ribonucleotide formyltransferase/IMP cyclohydrolase)

Pathway: Xanthine Dehydrogenase Deficiency (Xanthinuria)
Identifier: SMP0000220
